# decreased germinal center b cell number

Organism: Mus musculus (genes given as human orthologs)
Source: Harmonizome dataset MPO Gene-Phenotype Associations
Set type: phenotype
Association: gene-phenotype associations from phenotyping studies of knockout mice
Measurement: association by various assays depending on phenotype

reduced number of rapidly cycling mature B cells which have downregulated IgD expression and exhibit high levels of binding by peanut agglutinin (PNA), and are involved in T-dependent immune responses; germinal center B cells are found typically in the germinal centers of lymph nodes and spleen (Mammalian Phenotype Ontology, MP_0008178)

Genes (18):
- BACH2 (BACH transcriptional regulator 2)
- BATF (basic leucine zipper ATF-like transcription factor)
- BCL6 (BCL6 transcription repressor)
- CD274 (CD274 molecule)
- CD40 (CD40 molecule)
- CD84 (CD84 molecule)
- CDH17 (cadherin 17)
- DOCK8 (dedicator of cytokinesis 8)
- GALNT1 (polypeptide N-acetylgalactosaminyltransferase 1)
- ICOS (inducible T cell costimulator)
- IL21 (interleukin 21)
- LTB (lymphotoxin beta)
- MIR155 (microRNA 155)
- MIR210 (microRNA 210)
- SH2D1A (SH2 domain containing 1A)
- TNF (tumor necrosis factor)
- TNFSF15 (TNF superfamily member 15)
- ZEB1 (zinc finger E-box binding homeobox 1)

Link: http://www.informatics.jax.org/searches/Phat.cgi?id=MP:0008178
